Organism: Homo sapiens
Source: Enrichr library Rare Diseases AutoRIF ARCHS4 Predictions
Set type: genes associated with a disease
Resource: https://amp.pharm.mssm.edu/geneshot/

Genes (200):
ABR, ACAP3, ACTR1A, ADAMTS2, ADAMTS7, AFAP1, ALAD, ANGPTL2, ANK2, ANTXR1, ANXA5, ANXA6, AP2M1, APBA1, APBA2, APBB1, APC2, APLP1, ARHGAP31, ARHGAP36, ARHGEF10L, ARHGEF11, ARHGEF17, ARL8A, ARMCX3,
ASAH1, ATCAY, ATP1A3, ATP6V0A1, ATP6V1B2, BACE1, BRSK1, C14orf132, C1R, C1S, CACNA1B, CACNA2D1, CADM3, CALCOCO1, CD63, CD81, CD99L2, CELF3, CELSR3, CEP170, CERK, CHRNA3, CHRNB2, CLASP2, CLIP2,
CLIP3, CLSTN3, CNTFR, CRMP1, CTIF, CTSF, CYGB, DAB2, DCHS1, DCLK1, DCTN1, DDR2, DENND5A, DKK3, DLG4, DNAJB5, DOK4, DPYSL3, DPYSL4, DPYSL5, DRD2, DUSP8, ENG, ENO2, FAM168A,
FAM20C, FAM219A, FAM222A, FSCN1, GAS7, GDI1, GFRA2, GGT7, GNAI2, GNAO1, GNB1, GPRIN1, GPSM1, GSN, HAND2, HDAC5, HTRA1, IGFBPL1, INA, ISLR, KCNQ2, KIF3C, KIF5C, KLC1, KLF7,
L1CAM, LIMS2, LRP1, MADD, MAP1LC3A, MAP2, MAP4, MAP7D1, MAPK8IP1, MAPT, MCRIP1, MDGA1, MEGF8, MRAS, MVB12B, MXRA7, MYO5A, NACAD, NAPA, NBAS, NCAM1, NCKAP5L, NCS1, NDFIP1, NDRG4,
NDST1, NFASC, NRBP2, NRP2, NRXN2, NSG2, NUCB1, OLFM2, PAFAH1B1, PCBP4, PCDHGC3, PHOX2A, PIP5K1C, PLD3, PLEKHM2, PLPPR2, PLXNA4, PLXND1, PPP2R5B, PRKACA, PRPH, PSAP, PTPRS, PTTG1IP, RAB11B,
RALGDS, RBFOX2, RCN3, RET, RGS5, RIMS3, RP3-403A15.5, RPS6KA2, RTL8C, RUFY3, RUSC2, SCAMP5, SCARB2, SDC3, SEPTIN3, SERINC1, SERPING1, SFXN3, SHC2, SHD, SIRPA, SLC22A17, SLC39A13, SLC6A2, SLIT3,
SMPD1, SNN, SPARC, SPTAN1, SRPX, STAT2, STMN3, STMN4, STXBP1, SYT11, TIMP2, TLX2, TOLLIP, TOM1, TTYH3, TUB, TUBA1A, TUBB2A, TUBB2B, TUBB3, UNC79, USP22, VASH1, VAT1, XKR7

Gene set: Neural crest tumor
